Distal tubule, Kidney
Mus musculus, singleCellBase

Subtypes: Convoluted tubule
Papers: Single-cell transcriptomics of the Mouse kidney reveals potential cellular targets of kidney disease
Tissue: Kidney

Markers, PMID 29622724 (2):
Slc12a3 Umod
